syndromic X-linked intellectual developmental disorder, Snijders Blok type
Saccharomyces cerevisiae S288C, Alliance of Genome Resources disease annotations

A syndromic X-linked intellectual disability characterized by mildly to severely impaired intellectual development with variable other features including brain abnormalities, microcephaly, hypotonia, movement disorder and/or spasticity, ventricular enlargement, hypoplasia, and behavioral problems that has material basis in heterozygous or hemizygous mutation in the DDX3X gene on Xp11. It occurs predominantly in females.

Identifier: DOID:0070777
Synonyms: DDX3X-RELATED CONDITION; DDX3X-RELATED DISORDERS; DDX3X-RELATED NEURODEVELOPMENTAL DISORDER; DDX3X-RELATED X-LINKED INTELLECTUAL DISABILITY; INTELLECTUAL DEVELOPMENTAL DISORDER, X-LINKED, SYNDROMIC, SNIJDERS BLOK TYPE; INTELLECTUAL DISABILITY, X-LINKED 102
Parent terms: is a syndromic X-linked intellectual disability
Evidence codes: IEA electronic annotation

Associated genes (2):
- DBP1 (putative DEAD-box ATP-dependent RNA helicase DBP1): implicated via orthology, IEA based on DDX3X (Hsa), Ddx3x (Mmu)
- DED1 (DEAD-box ATP-dependent RNA helicase DED1): implicated via orthology, IEA based on DDX3X (Hsa), Ddx3x (Mmu)
